Organism: Homo sapiens
Source: Enrichr library Rare Diseases AutoRIF ARCHS4 Predictions
Set type: genes associated with a disease
Resource: https://amp.pharm.mssm.edu/geneshot/

Genes (200):
PRKAG3, TRDN, SPEG, PDE4DIP, VGLL2, ENO3, PROB1, HSPB7, FXYD1, SEMA6C, SYPL2, MB, ADPRHL1, TNNT1, MYBPC1, KLHL31, ESRRA, SCN4A, SMCO1, MYOT, PTP4A3, ART1, YIPF7, TNNI2, SMPX,
CSRP3, LRRC14B, KLHL41, ATP2A1, CKMT2, POPDC3, ASB11, SLC25A4, ASB5, RP11-766F14.2, ACTA1, RBM24, GPD1L, CAVIN4, PEBP4, YBX3, MYH2, DCAF6, ANKRD2, ALPK3, APOBEC2, STBD1, S100A1, CASQ1, SMTNL1,
PDLIM3, DES, KIF13A, MYOZ1, RTN2, ACTN3, OGDH, TNNT3, ATP2A2, LDHD, NRAP, PGM1, SGCG, TXLNB, SGCA, UCP3, WI2-1896O14.1, PPDPFL, HJV, NMRK2, OBSCN, FABP3, TNNC1, MYH7, ADSS1,
TPM2, PYGM, MYOM3, RPL3L, SYNM, HSPB8, FHL3, PERM1, TMEM38A, MYL11, CASQ2, LRRC39, CLCN1, CLIC5, MYPN, TNNI1, TMEM52, CACNG1, AC013461.1, SNTA1, AMPD1, CORO6, PLPP7, MYL1, CH17-472G23.4,
TCAP, SH3BGR, CACNA1S, MYOM1, KLHL40, KLHL38, USP13, COX6A2, MYH1, CYB5R1, UNC45B, LMOD2, ASB2, TNNC2, TMOD4, ABRA, AGL, STYXL2, MYO18A, FBXO40, MYLK2, CKM, SRPK3, FBP2, XIRP2,
MYOZ2, PFKM, TTN, NT5C1A, MAP4, LRRC20, XIRP1, HSPB6, PPP1R3A, PFKFB1, SVIL, MYBPC2, ACO2, PACSIN3, MYO18B, PPP1R3C, ANKRD23, BIN1, ASB10, ACTN2, MYOZ3, LDB3, TACC2, DUSP13B, KIF1C,
SRL, PGAM2, DHRS7C, LRRC2, RPL7P3, TRIP10, TRIM54, SHISA4, FYCO1, SLC41A1, MFN2, KCNJ12, FHL1, JPH2, MYOM2, PLN, FITM1, SYNPO2L, MYF6, CA3, PRKACA, JPH1, HSPB2-C11orf52, CMYA5, OPTN,
CAP2, NFE2L1, SMYD1, DUSP29, STAC3, HRC, HHATL, RYR1, CALML6, SYNPO, SLN, GAMT, ZBTB47, TRIM63, PHKA1, CAND2, NEB, COQ8A, SMTNL2, TCEA3, MYADML2, MYL3, C10orf71, GYS1, ASB15

Gene list: Myofibrillar myopathy
